Transcription factor: FOXM1 (forkhead box M1)
Species: Homo sapiens
Database: ChEA3, GTEx co-expression library
Content: the 300 genes whose expression follows the factor's most closely across GTEx samples

Co-expressed genes (300):
CDC20, TPX2, PLK1, BIRC5, GTSE1, PRC1, RACGAP1, CENPF, DEPDC1, HJURP, CDCA8, CEP55, KIF11, SKA3, CKAP2L, MELK, NDC80, KIFC1, TTK, RAD51, CCNB1, KIF18A, ZWINT, NCAPG, PLK4,
NCAPH, HMMR, NCAPG2, DLGAP5, CDCA5, TOP2A, KIF18B, TROAP, KIF23, CDC45, CCNB2, SKA1, CLSPN, NUF2, KIF20A, BUB1B, DIAPH3, KIF15, KIF4A, BRIP1, KIF20B, TRIP13, CENPE, ASPM, STIL,
CDC6, CDK1, CKAP2, AURKA, CKS2, EXO1, DTL, ECT2, GINS1, PBK, RNASEH2A, POC1A, SHCBP1, CDC25C, UBE2C, EME1, FANCI, LMNB2, CIP2A, CENPK, RAD51AP1, ARHGAP11A, KIF14, GINS2, IQGAP3,
CENPW, SGO1, MCM4, BUB1, TYMS, SMC4, PTTG1, NEIL3, XRCC2, SPC25, HASPIN, CDC25A, CDCA2, RAD54L, CCNA2, ZWILCH, FANCA, MIS18A, SMC2, ERCC6L, ORC1, POLQ, MAD2L1, TK1, SPC24,
ORC6, ASF1B, PCLAF, SGO2, MTFR2, NCAPD2, CENPA, KNL1, ESCO2, MMS22L, WDHD1, MND1, GINS4, MKI67, TEDC2, SPDL1, NUSAP1, PRR11, RANBP1, DEPDC1B, CENPH, PIMREG, EZH2, POLE2, NEK2,
CENPI, PCNA, CHEK1, CENPM, KPNA2, RMI2, CDT1, CDCA3, BRCA1, KNTC1, RRM2, DDIAS, RCC1, DSN1, E2F7, FANCD2, VRK1, TDP1, RFWD3, MCM10, TRAIP, CCDC138, FEN1, HELLS, CHAF1A,
CCNF, DNMT1, NDC1, MCM6, TFDP1, CPSF3, C4orf46, TIMELESS, CENPL, UBE2T, TIPIN, BORA, AUNIP, CCDC18, ALYREF, PRIM1, TOPBP1, FBXO43, TICRR, MCM2, HMGA1, NSD2, H2AZ1, LRR1, FIRRM,
WDR76, DTYMK, KPNB1, BRCA2, SPAG5, TONSL, ZNF367, UBE2S, AURKB, NUDT1, FBXO5, FANCB, RFC4, ZNF695, GSTCD, OIP5, SUV39H2, POLD1, ATAD2, ZNF724, CSE1L, MCM5, RAN, LINC01775, ACTL6A,
MYBL2, BUB3, TCF19, PKMYT1, ARHGAP11B, EXOSC9, CENPU, PIF1, DBF4, INTS7, RUVBL1, INCENP, HAUS8, RFC3, CEP152, C5orf34, E2F1, PPIH, RUMY2, FAM111B, CSNK1G1, PSMC3IP, H2AX, TMPO-AS1, SCARNA22,
MCM8, RUMY4, CCNE1, EXOSC3, PRKDC, DEPDC1-AS1, GEN1, RRM1, SASS6, TMPO, KIF2C, ZNF492, C18orf54, SNORD17, LINC01572, PAICS, DMC1, MASTL, CKS1B, CAPRIN1, HAUS6, NUP62, LMNB1, CEP72, TACC3,
MCM3, C3orf38, DARS2, CSTF2, HYLS1, POLH, TRIM59, G2E3, NUP37, IGF2BP3, CCDC77, RPL26L1, NUP50, RFC5, ATAD5, FANCG, CNOT1, CENPO, TUBB, PSMG1, RHNO1, CBX3, CDCA7, FANCM, CCT5,
RALY-AS1, POP1, TFAM, NPM3, JPT1, CEP128, HMGB2, AHRR, GMPS, USP1, SNRPD1, NPM1, SLBP, POLA2, CDCA4, RAD18, RUMY1, HROB, MIS18BP1, KHSRP, CDKN3, SMC6, DUS2, SAAL1, DHFR
